Gene set: Pfeiffer syndrome type 1 ORPHA:93258
Species: Homo sapiens
Database: Enrichr library Orphanet Augmented 2021
Set type: genes associated with a disease
Resource: http://www.orphadata.org/

Genes (102):
PDZRN3 LINGO1 OBSL1 NUAK1 PTPRG PTPRD GLI3 ADCY5 BOC YAP1 C14orf132 COL6A1 GJA1 CAP2 TMEM200C EPB41L1 PLPP3 COL4A1 MARK1 IGFBP5 HSPA12A FAT1 GPRC5B LRP4 STOX2
PCDHB15 THY1 TSPAN11 ID4 GLI2 SFRP1 PLXNB1 PTN NOTCH3 NAV2 DCLK1 ADGRL2 EMILIN3 TRIL DAB2IP FGFR1 CNN3 FIGN CNTFR SMARCA1 PCDH19 FSTL1 FARP1 DOCK1 ANTXR1
ITSN1 ZNF423 GPC4 SLIT2 TAFA5 DPYSL3 LIFR PBX1 AMOTL2 SMO NES SCARA3 CACNA2D1 PTPN21 NEO1 CGNL1 PTPRF SEMA5B DIP2C CPE SHC2 EFNB3 SLC16A2 FBLN1 TMEM47
MPDZ MAP1B IL17RD PCDH18 ASAP3 FGFR2 UNC5B NINL ANK2 MAGI1 PRIMA1 TRIM2 FRAS1 EML1 RBFOX2 TUB DZIP1 CDON FERMT2 FBXL7 EFS ALDH7A1 ENAH CRMP1 SALL1
CACHD1 TENM3
